Neomycin Action Pathway
Homo sapiens, SMPDB, Enrichment Map gene sets

Identifier: SMP0000256

Genes (1):
rplS
